# NCAPG2

Organism: Homo sapiens
Source: miEAA, miRTarBase mature

microRNAs (59):
- hsa-miR-650
- hsa-miR-6739-3p
- hsa-miR-25-3p
- hsa-miR-767-5p
- hsa-miR-6807-3p
- hsa-miR-450b-3p
- hsa-miR-3127-3p
- hsa-miR-3612
- hsa-miR-4325
- hsa-miR-500a-3p
- hsa-miR-7977
- hsa-miR-769-3p
- hsa-miR-7703
- hsa-miR-665
- hsa-miR-6771-5p
- hsa-miR-4713-3p
- hsa-miR-1910-3p
- hsa-miR-638
- hsa-miR-4273
- hsa-miR-7156-5p
- hsa-miR-4677-5p
- hsa-miR-377-5p
- hsa-miR-375-3p
- hsa-miR-6807-5p
- hsa-miR-4257
- hsa-miR-6797-3p
- hsa-miR-501-3p
- hsa-miR-6804-3p
- hsa-miR-6499-3p
- hsa-miR-6845-3p
- hsa-miR-3192-5p
- hsa-miR-6746-5p
- hsa-miR-367-3p
- hsa-miR-6840-3p
- hsa-miR-26b-5p
- hsa-miR-4780
- hsa-miR-363-3p
- hsa-miR-6756-3p
- hsa-miR-1260b
- hsa-miR-4646-5p
- hsa-miR-6511a-5p
- hsa-miR-92b-3p
- hsa-miR-4314
- hsa-miR-6516-5p
- hsa-miR-204-3p
- hsa-miR-4695-5p
- hsa-miR-425-3p
- hsa-miR-6506-5p
- hsa-miR-1827
- hsa-let-7b-5p
- hsa-miR-619-5p
- hsa-miR-2467-3p
- hsa-miR-502-3p
- hsa-miR-6086
- hsa-miR-32-5p
- hsa-miR-6076
- hsa-miR-92a-3p
- hsa-miR-217-5p
- hsa-miR-455-3p
